Set: U87MG
Species: Homo sapiens
Database: Harmonizome dataset Achilles Cell Line Gene Essentiality Profiles
Description: Human, Caucasian, brain, glioblastoma-astrocytoma cell line Morphology: epithelial-like; Species: human, Caucasian female 44 years old; Tissue: brain; Tumor: glioblastoma-astrocytoma. (BRENDA Tissue and Enzyme Source Ontology, BTO_0002036)
Set type: cell line
Association: gene-cell line associations by sensitivity of cell line to gene knockdown
Measurement: relative cell proliferation

Increased fitness (222):
NRG1, OGG1, CLCA1, MED26, OR52B2, MAN2B1, TSTD2, KIF5B, RAB10, SIAE, ADH1A, HHEX, RANBP1, OSGEP, IKBKG, SASH3, SF3A3, SLC16A9, DHX8, TGM5, TFPI, LIMD1, G3BP1, TRIM63, FUBP1,
SLC23A1, SREBF2, SMAD4, ANXA8, GLRX2, PRSS30P, SLC30A7, OIT3, HLA-DPA1, KCNE2, GALE, MT1F, EIF2S2, LDHA, HOXA9, ZBTB40, EIF4E, TBC1D8, PCDH17, GRK2, ZNF334, TAP2, ZNF701, HEY2, BCLAF3,
ADHFE1, FBXO21, RBBP4, CLCNKB, EFCAB11, CCNI, ZNF729, AP2S1, DNAJB12, STRN4, ST3GAL5, STAT3, RAB9A, M6PR, SCAF11, IDE, PM20D1, KCNJ10, PLA2G2E, TAF3, THAP12, MKRN1, RDH10, POLR2F, SNRPD1,
TCF20, C6orf118, HOXA13, MON1B, RABEP1, GLYCTK, NCOR1, TUBGCP3, PC, MED30, CPM, ENPP3, ZKSCAN4, TP53RK, MOCS2, USP10, NCOA2, GTF3C4, PRPF18, BAAT, TGIF2, GTF2A1, KCNJ15, CBLL2, VTI1A,
CEACAM3, PEDS1, PDPK1, ZNF721, ICAM5, ZNF560, CNP, PCDHGA5, PER2, APOA2, ZMAT2, DOCK5, DLX6, RREB1, COPZ1, HNF1A, PPP1R15B, LTB4R, ZCCHC9, DYNLT3, BPTF, AUP1, RPAP1, H2AC6, ARHGEF12,
NKX2-2, PPP1R10, SLAMF7, ABCB9, RIT1, MMP25, ELL, DPP4, KDM3B, DHX37, POLR2C, OPN4, GPR83, PGAP1, CYBA, FBXL5, RTP1, POLR2I, MAN2B2, TIRAP, HMGN1, ZNF83, SPR, GARS1, BBS1,
DHX16, CD200R1, RABIF, AK8, RHCE, NAT8B, DRD4, EMX1, LYVE1, IGLL1, ACOX1, H2AC17, BAZ2B, ZC3H18, SUMO2, DCTN4, TIGD6, GRK4, BCORL1, RAD52, RHPN2, CCNE2, RCN2, RAB14, S100A13,
CUL1, TRIM31, ADIPOR1, TRIM49, NAT10, LRRFIP2, MICAL3, CCR10, RHOV, GSDME, TMPRSS4, ACTB, BHLHE22, ZNF248, FAU, MXI1, XPNPEP3, GJA4, SIRPA, HEMK1, HBG1, SFSWAP, GOT2, PTH2R, TDRD9,
PRKACA, AHCYL1, SERPINB2, KAT8, CYP51A1, PRPF31, LMNB1, MYC, POLR2A, HTT, NR1H3, L3MBTL2, GPSM1, RBMX, ZBTB22, HGS, ACSS1, SLC36A2, MED9, MC4R, MAD1L1, BHMT2

Decreased fitness (188):
CYP3A4 CEACAM6 GUCY2F DRC8 AGTRAP HOXC5 LEPROT RARS2 TUSC3 MAP3K7 EPS8 HSDL2 NDST1 VN1R1 CXCR1 TAS2R10 ALDH1A3 ZNF362 OVCA2 DLK2 BMP2K IL17RE OR56B1 PIR-FIGF SIX4
TMX3 API5 PDE3A GNAQ PNLIP AHCTF1 NECTIN4 RAPGEF4 POLR3B CCL21 NDUFC2-KCTD14 GPR65 SULT1C4 ANK1 HASPIN GOLGA4 MS4A4A TNIP1 ABCB5 TNK2 VIM CD46 RCN1 POLM PIR
PPARGC1B ZNF148 QRFPR TRPV5 ALX3 TAS2R45 EDA CUL9 IDI1 GDPD5 MEF2A ZNF329 NT5C1B-RDH14 ABHD14A HOXD13 THADA FBXL2 LRP4 ATF7 RAB5B ADGRF1 H2BC14 CDH5 CD274 FBXO24
HPR ARHGEF15 SNX1 CYP2D6 XBP1 MDM2 RYBP TRIP11 NCBP3 RBPJ COL14A1 SOCS4 GATM PLXNA4 TRIM7 SRPK1 HNRNPAB KCNE1 BRCC3 NCAN PPM1M ZNF84 MAP3K15 ISCU TCEA1
HSD17B2 SLC16A14 EMD H1-10 TRIM50 MELK H3C7 FARS2 SEPHS1 USO1 CDC42 MAPT LAPTM4A CLASP1 REG3A FLNB EMP2 CPQ CD47 PLPP1 UBA52 OTX2 AMPD3 LOC286297 SIRT4
ADRB2 IL7 IL25 STK32A TXNDC17 FAT4 PCDH11Y APLP1 MRM3 STAT5A PRKAR2A MAP4K3 IKZF2 ZNF25 ELMO2 SRP9 SARS1 PRDM5 CUL5 EGLN2 ZNF333 MDH1 C8A PAQR4 TAOK1
ILF2 CD4 KIR2DL2 PDE6B HLA-E ATP5PB TRIB3 CXCL16 RALGAPA1 CLDN18 KCTD7 ZNF595 MTRR TRIM13 OR4D1 RGR ARL3 SLC7A5 HDAC1 RASSF2 ZNF792 IL27RA TMEM33 CHD9 ZNF462
GNPAT LSM1 ZNF347 IFT54 HTR1E DPM2 SAR1B CBX6 SNAPIN OR12D3 PTEN CRYBB1 DDX50
